Gene set: PMC4041745 F5
Species: Homo sapiens
Database: Enrichr library PFOCR Pathways 2023
Study: PMC4041745
Set type: genes read from a pathway figure of a published paper
Resource: https://pfocr.wikipathways.org/

Genes (23):
MMP13, ILK, TRIO, CRK, HRAS, PTEN, MAPK1, ROCK2, PLG, LIMK2, VAV1, EIF4G3, XIAP, RAC1, DOCK1, PLAT, PLAUR, CAT, GSK3B, SMAD3, LIMK1, SHE, CDC42
